Organism: Homo sapiens
Source: Harmonizome
Statements describing functions of genes distilled from biomedical publications

AURKA, NSFL1C, UBXN2B (p37p47)
MCUB, MICU1, MICU2, SMDT1 (micu2; mitochondrial calcium uptake 2.  (NCBI Entrez Gene Database, 221154))
PTPN11, TBX20 (secundum)
ABCG2, CYP3A4, CYP51A1, NR1I2 (ketoconazole; A N-carbonylpiperazine that has formula C26H28Cl2N4O4. (Chemical Entities of Biological Interest Ontology, CHEBI_48339))
ADGRG1, COMT (frontoparietal)
IRF2BP2, TEAD1, TEAD4, WWTR1, YAP1 (tead)
ADAM33, ADAMTS1 (marimastat; A tricarboxylic acid triamide that has formula C15H29N3O5. (Chemical Entities of Biological Interest Ontology, CHEBI_50662))
CXCR3, MYH9 (cxcr)
HLA-G, SPAG9, SUN3 (macaca)
NFKB1, PPARG (ppe1)
FANK1, IL6, MMP2, TNC (pco)
CDX2, NIPBL, SMC1A (smc1l1)
GH1, IGFBP3 (t1663a)
ABCG8, AGL, APOE, GAA, PHKA2, PHKG2 (gsd)
PERP, TP63 (ankyloblepharon; Partial fusion of the upper and lower eyelid margins by single or multiple bands of tissue. (Human Phenotype Ontology, HP_0009755))
BTRC, MTHFR, NLRP3, SHMT1 (std)
ANGPT2, CGA, LHCGR, VEGFA (choriogonadotropin)
EDN1, EPO, IL6, LOX (rhegmatogenous)
KRIT1, PROX1, VHL (angioma)
CMTM1, HDAC9, RNF123 (chromsome)
BCO1, LIPC, LPL, NFE2L2 (zeaxanthin)
LGALS1, RUNX2, SELENOM (selm)
CTNNB1, GSK3B, LONP1, SDHA, SDHAF2 (sdh5)
HLA-DRB1, MOG (mog97109)
AR, SHBG (sexhormone)
CAV1, COMMD1, PSEN1, PSEN2, RAB11A, TPR (subcompartment)
SCN4A, SCN5A, SCN9A (ranolazine)
PKD1, PKD2, PKD2L1, TNNI3 (polycystin; Catalysis of the calcium concentration-regulatable energy-independent passage of cations across a lipid bilayer down a concentration gradient. (Gene Ontology, GO_0005227))
ASTL, CSF3, IGF1, KCNN3 (hatching; The emergence of an immature organism from a protective structure. (Gene Ontology, GO_0035188))
IL6, TGFB1 (sge)

Collection: GeneRIF Biological Term Annotations
